# cellular response to transforming growth factor beta stimulus (GO:0071560)

Organism: Drosophila melanogaster
Source: FlyEnrichr library GO Biological Process 2018
Set type: genes annotated to a Gene Ontology biological process

Genes (18):
- babo (baboon)
- brk (brinker)
- Cdc42 (Cell division cycle 42)
- daw (dawdle)
- dpp (decapentaplegic)
- l(2)gl (lethal (2) giant larvae)
- lwr (lesswright)
- Mad (Mothers against dpp)
- mav (maverick)
- Med (Medea)
- pnr (pannier)
- put (punt)
- sax (saxophone)
- scw (screw)
- shn (schnurri)
- Sumo (Small ubiquitin like modifier)
- tkv (thickveins)
- wit (wishful thinking)
